GO term: transcription-coupled nucleotide-excision repair
Species: Danio rerio
Database: Gene Ontology annotations
Description: The nucleotide-excision repair process that carries out preferential repair of DNA lesions on the actively transcribed strand of the DNA duplex. In addition, the transcription-coupled nucleotide-excision repair pathway is required for the recognition and repair of a small subset of lesions that are not recognized by the global genome nucleotide excision repair pathway.
Identifier: GO:0006283
Synonyms: TC-NER; transcription-coupled NER; transcription-coupled repair
Parent terms: is a nucleotide-excision repair
Aspect: biological process
Evidence codes: IBA biological aspect of ancestor; ISS sequence or structural similarity

Genes annotated directly (4):
- ercc6 (ERCC excision repair 6, chromatin remodeling factor): involved in, IBA
- uvssa (UV-stimulated scaffold protein A): involved in, ISS; IBA
- ercc3 (ERCC excision repair 3, TFIIH core complex helicase subunit): involved in, ISS
- polr2i (RNA polymerase II subunit I): involved in, IBA
